# GATA5 (GATA binding protein 5)

Organism: Homo sapiens
Source: ChEA3 tissue library, skin
Content: genes co-expressed with the factor in samples of this tissue

Co-expressed genes (300):
CCNQP3 MMP1 SEPHS1P6 SP9 VIM SMCP UNC93B2 GSC AC073621.2 CTD-2545G14.7 CCND1 HOXB8 TMEM200A RP11-187C18.4 FKBP4P2 S100A4 ARHGAP22 RP11-655M14.4 GREM2 MYO5BP1 PSG4 NDUFB4P9 GALNT15 KRTAP9-1 OR10D4P
RP11-380I10.3 RP11-958N24.2 CNIH3 RGMB COLEC12 CIMAP1D FTH1 APLP2 TMEM158 HMGA1P5 RP11-82H13.2 RP11-361M10.4 RP11-761N21.2 POLR3GP1 PTP4A1P1 NBL1 CTSB GOLGA6C LRP3 RP11-158C21.3 LRP10 ADAMTSL1 MGAT4B AK5 NT5E
RP11-430G17.1 SLC9A3P3 FAM180A DUSP29 GSC2 KCNK2 TK2 BNIP3P23 RP1-52J10.9 SMPD1 RAB44 XXBAC-BPG116M5.17 HSD3B7 MVP PAM GBE1 IGKV1D-33 LTBP2 IGFALS HOXB5 TIMP2 VAT1 OR5B12 IL13RA2 FNDC4
PKN1 LINC00266-2P ITGB5 NRP1 CLDN11 RP11-815J4.7 PALM2AKAP2 RNH1 ERGIC1 PGAM1P3 HOXB6 STS ASCL5 UBE2NL EN1 GAL3ST2 RP11-805F19.4 AF038458.4 CTSK HOXC8 SRPX CT45A11P TNFSF12 ISLR ST6GALNAC6
MAPK3 HMGA1P1 MAP3K7CL ZNF703 HMGA1 RP11-5P18.10 RP11-124G5.2 OR13J1 DEAF1 RP11-671M22.4 ENTREP3 CHCHD10 PRSS51 SCFD2 VSTM4 HOXB9 B4GAT1 ATP6V0E2 HTRA1 MC4R ACVRL1 SQSTM1 FOXL2 RCAN2 PPIAL4C
TRBV10-3 HMX1 RTN4 MAPKAP1 STEAP3 MCFD2 SNX9 HOXC6 AMOT NPTX1 DCBLD2 CD99L2 MTCH1 CD59 POU4F1 RP6-24A23.6 RP11-544O24.2 MXRA7 PIK3R2 SPDYC ADD1 PCDHGA12 GNA11 ABCA3 LRRC15
NFIX SKI TMEM8B MYO1D AC007919.18 FAM50A HOXC10 DLST HSPB6 TPRG1L C8orf33 ATF5 NRN1 YAP1P1 LRRN4CL MFSD2B RHOXF1P3 CTSZ HOXC9 ZDHHC1 RP11-489M13.2 CEBPE CTD-3074O7.11 E2F6P4 C3orf18
LMNA LBX1 CCDC106 FAM90A3 BTBD2 SGCA CPXM2 RCN1 RP11-72M10.8 NPDC1 SELENON FAM90A4P RP11-438J1.1 RNF208 CTD-2319I12.10 STEAP1 CDX2 TOR1B ELK3 AC016708.2 IRS4 NKX2-5 OR52N4 LRFN3 TSSK1A
BARHL2 FKBP8 RP11-326A19.5 POMT1 TMEM129 HAND1 FABP3P2 HIGD1AP1 UBXN6 UBA1 FTH1P7 JCAD DRAM1 MMP2 PRKG2 AC005740.3 FTH1P11 RP11-446H18.1 ZNF768 MNX1 HEY1 CD81 RAB11FIP5 BRI3 GRINA
WIPI2 SMIM45 PYGO2 ZSCAN1 ANGPTL2 RRM2B GDI1 RP11-160C18.4 COL6A2 BP-2171C21.4 GPR68 RP11-49E18.1 RP11-247C2.1 PIP5K1C RPS4X PLIN3 RTL5 DDR2 PLEKHO2 LTBP1 KCTD12 CLPTM1 ZER1 CRYGD NSMF
CYB5R3 RSPO3 FAM131C CSNK1E MBOAT7 VASN FAM171A1 RADX PNPLA6 VAX2 KCTD2 PNMA8B MAZ DRD5P1 SHISA8 HOXB7 GNB2 PTPRA FAM20C C8orf82 RP11-345F18.1 APBB1 AC018755.16 PGAP6 DIRAS1
GYS2 ZNF503 ABC13-48559800H2.1 CDIPT GPRASP2 YWHAQ OCRL MBD3L1 FAM89B TMEM35A ANXA11 SPHK2 TMEM115 LPXN P2RX2 PLPP7 FOXD4L4 PINK1 RNF40 FIBIN MED29 RP11-815J4.5 NUTM2A GBX1 PPP2R1A
